Organism: Homo sapiens
Source: Harmonizome dataset Pathway Commons Protein-Protein Interactions
Set type: interacting protein
Association: protein-protein associations from low-throughput or high-throughput protein-protein interaction data
Measurement: association by data aggregation

Genes (59):
ABCD3, AIFM1, ARL1, ATAD3A, ATP2A3, AUP1, CCDC59, CHP1, COPB2, COPG1, DDX20, DNAAF5, DPM1, FANCI, GCN1, GEMIN4, HACD3, HLTF, HNF4A, HSD17B11, HSPB1, IPO4, KDELR1, MARS1, MCM7,
MMS19, MTFP1, MYO1B, NOC2L, NUP93, OBI1, OTUD4, PCID2, PDHB, PDS5A, PDXDC2P-NPIPB14P, PSMD3, RBL2, SF3B1, SLC3A2, SMAP1, SMPD4, SNAPC4, SRPRB, SSR1, SSR3, SURF4, TBP, TIMM23, TMEM147,
TMEM33, TNPO3, TTC27, UBC, UNC45A, XPO4, XPO6, XPO7, ZW10

Gene list: BRF2
BRF2, RNA polymerase III transcription initiation factor 50 kDa subunit. This gene encodes one of the multiple subunits of the RNA polymerase III transcription factor complex required for transcription of genes with promoter elements upstream of the initiation site. The product of this gene, a TFIIB-like factor, is directly recruited to the TATA-box of polymerase III small nuclear RNA gene promoters through its interaction with the TATA-binding protein. [provided by RefSeq, Jul 2008] (NCBI Entrez Gene Database, 55290)
Link: http://www.ncbi.nlm.nih.gov/gene/55290
